microRNA set: Calcium Regulation in the Cardiac Cell
Species: Homo sapiens
Database: miEAA, miRPathDB WikiPathways mature

microRNAs (18):
hsa-miR-219b-5p hsa-miR-6886-3p hsa-miR-1245b-5p hsa-miR-6505-5p hsa-miR-938 hsa-miR-4999-5p hsa-miR-6838-3p hsa-miR-3142 hsa-miR-30a-3p hsa-miR-598-3p hsa-miR-3157-3p hsa-miR-4540 hsa-miR-1246 hsa-miR-1-3p hsa-miR-5590-5p hsa-miR-96-5p hsa-miR-142-3p hsa-miR-5087
